Gene set: eyes
Species: Homo sapiens
Database: Harmonizome dataset GeneRIF Biological Term Annotations
Set type: biological term
Association: gene-biological term associations from literature-supported statements describing functions of genes
Measurement: association by literature curation

Genes (52):
- PUM1 (pumilio RNA binding family member 1)
- ANGPT2 (angiopoietin 2)
- TGFB2 (transforming growth factor beta 2)
- ARMS2 (age-related maculopathy susceptibility 2)
- SIRT1 (sirtuin 1)
- TTR (transthyretin)
- SPARC (secreted protein acidic and cysteine rich)
- VEGFA (vascular endothelial growth factor A)
- HTRA1 (HtrA serine peptidase 1)
- TGFB3 (transforming growth factor beta 3)
- LCN2 (lipocalin 2)
- FGF10 (fibroblast growth factor 10)
- PTGS1 (prostaglandin-endoperoxide synthase 1)
- HMGB1 (high mobility group box 1)
- TGFB1 (transforming growth factor beta 1)
- IL17A (interleukin 17A)
- EPO (erythropoietin)
- MYOC (myocilin)
- RGR (retinal G protein coupled receptor)
- GJA1 (gap junction protein alpha 1)
- SIX6 (SIX homeobox 6)
- TRPV1 (transient receptor potential cation channel subfamily V member 1)
- PROM1 (prominin 1)
- LTA (lymphotoxin alpha)
- GSTP1 (glutathione S-transferase pi 1)
- NOD2 (nucleotide binding oligomerization domain containing 2)
- CHD8 (chromodomain helicase DNA binding protein 8)
- F3 (coagulation factor III, tissue factor)
- PTGS2 (prostaglandin-endoperoxide synthase 2)
- TNFRSF1A (TNF receptor superfamily member 1A)
- ABCB1 (ATP binding cassette subfamily B member 1)
- TSPAN12 (tetraspanin 12)
- RHOA (ras homolog family member A)
- KDR (kinase insert domain receptor)
- PRDX1 (peroxiredoxin 1)
- TLR4 (toll like receptor 4)
- CD34 (CD34 molecule)
- ZEB2 (zinc finger E-box binding homeobox 2)
- ERRFI1 (ERBB receptor feedback inhibitor 1)
- HCCS (holocytochrome c synthase)
- RDH5 (retinol dehydrogenase 5)
- CA12 (carbonic anhydrase 12)
- MCAM (melanoma cell adhesion molecule)
- RPE65 (retinoid isomerohydrolase RPE65)
- CFH (complement factor H)
- APOB (apolipoprotein B)
- PGLYRP2 (peptidoglycan recognition protein 2)
- TNFRSF1B (TNF receptor superfamily member 1B)
- PRDX2 (peroxiredoxin 2)
- HSPA4 (heat shock protein family A (Hsp70) member 4)
- TNF (tumor necrosis factor)
- CBX1 (chromobox 1)
